clathrin coat of coated pit
Drosophila melanogaster, Gene Ontology annotations

The coat found on coated pits and the coated vesicles derived from coated pits; comprises clathrin and the AP-2 adaptor complex.

Identifier: GO:0030132
Parent terms: is a clathrin coat; is a plasma membrane protein complex; part of clathrin-coated pit
Child terms with annotated genes: AP-2 adaptor complex (6)
Aspect: cellular component
Evidence codes: IBA biological aspect of ancestor; IDA direct assay; IEA electronic annotation

Genes annotated directly (3):
- Chc (Clathrin heavy chain): part of, IEA
- Clc (Clathrin light chain): part of, IDA PMID:17014698; IEA
- Eps-15 (Epidermal growth factor receptor pathway substrate clone 15): part of, IBA

Further genes annotated to more specific terms (6):
- AP-2sigma (Adaptor Protein complex 2, sigma subunit)
- AP-2mu (Adaptor Protein complex 2, mu subunit)
- stnB (stoned B)
- VAChT (Vesicular acetylcholine transporter)
- AP-1-2beta (Adaptor Protein complex 1/2, beta subunit)
- AP-2alpha (Adaptor Protein complex 2, alpha subunit)
